Organism: Homo sapiens
Source: Rat Genome Database disease ontology annotations
Evidence codes: EXP inferred from experiment; IAGP association of genotype and phenotype

Genes annotated directly (16):
- HLA-DPB1 (major histocompatibility complex, class II, DP beta 1): EXP from CTD PMID:15784113
- COL4A1 (collagen type IV alpha 1 chain): IAGP from ClinVar PMID:25741868
- SPINK5 (serine peptidase inhibitor Kazal type 5): IAGP from ClinVar PMID:11511292
- F12 (coagulation factor XII): IAGP PMID:16638441
- HLA-DRB1 (major histocompatibility complex, class II, DR beta 1): EXP from CTD PMID:15784113
- SERPING1 (serpin family G member 1): IAGP from ClinVar; IAGP from ClinVar PMID:12402344; IAGP from ClinVar PMID:14635117; 4 more | susceptibility, IAGP PMID:12402344
- XPNPEP2 (X-prolyl aminopeptidase 2): EXP from CTD PMID:16175507
- DNASE1L3 (deoxyribonuclease 1L3): IAGP from ClinVar PMID:25741868
- ALB (albumin): EXP from CTD PMID:8458210
- G6PD (glucose-6-phosphate dehydrogenase): IAGP from ClinVar PMID:27408423
- SYTL2 (synaptotagmin like 2): IAGP from ClinVar PMID:28327206
- HLA-DQB1 (major histocompatibility complex, class II, DQ beta 1): EXP from CTD PMID:15784113
- CDC73 (cell division cycle 73): IAGP from ClinVar PMID:12434154
- UBA1 (ubiquitin like modifier activating enzyme 1): IAGP from ClinVar PMID:25741868
- PLAT (plasminogen activator, tissue type): EXP from CTD PMID:16184341
- SCN9A (sodium voltage-gated channel alpha subunit 9): IAGP from ClinVar PMID:19763161

Further genes annotated to more specific terms (11):
- F7 (coagulation factor VII)
- F2 (coagulation factor II, thrombin)
- HS3ST6 (heparan sulfate-glucosamine 3-sulfotransferase 6)
- MYOF (myoferlin)
- ANGPT1 (angiopoietin 1)
- SERPINA1 (serpin family A member 1)
- MAK (male germ cell associated kinase)
- KNG1 (kininogen 1)
- PLG (plasminogen)
- C1S (complement C1s)
- ADGRE2 (adhesion G protein-coupled receptor E2)

Disease: angioedema
A skin disease characterized by one or more areas of well-demarcated, non-pitting edema of deep subcutaneous tissues.
Identifier: DOID:1558
Synonyms: angioedemas; angioneurotic edema; angioneurotic edemas; angioneurotic oedema; Giant Urticaria; giant urticarias
Parent terms: is a vascular skin disease
Child terms with annotated genes: acquired angioedema (6); hereditary angioedema (12); vibratory urticaria (1)
